Organism: Homo sapiens
Source: ChEA3 tissue library, all tissues
Content: genes co-expressed with the factor in samples of this tissue

Co-expressed genes (300):
JUND CSRNP1 JUN PER1 MYADM ZFP36 NR4A1 KLF6 JUNB KLF4 MCL1 KLF2 ATF3 FOS CH507-42P11.8 PPP1R15A NFKBIZ TNFAIP3 PLK3 TRIB1 EGR1 FOSL2 BTG2 MEF2D IER2
TMC8 RGCC SF1 SLC26A7 PTGER4 IRS2 ARHGEF1 PRB1 SFRP5 LENG8 TAMALIN LCN2 KDM6B RHOB KDM2A NR4A2 NLRC5 CHST4 SRRM2 TCIM MYLIP RELT MYO15B OTUD1 DNAH1
MAN2C1 MLLT6 HBEGF CCDC88C GADD45B PARVG EGR3 CTD-2207O23.3 ARHGAP4 RASGRP2 CCN1 SRF CLDN16 FBRS RP11-488L18.4 RP11-958N24.1 ZFP36L1 GOLGA8N ZC3H12A ITPRIP ATXN7 PLCB2 DUSP1 LRCH4 NFKBIA
CREBBP PLEKHM1P1 NLRP3 H1-10 EGR2 TTLL3 PGPEP1 SUN2 FMNL1 ENGASE TG MIDN BTG1 SRSF5 ARC EEIG1 PKD1P1 SFTPA2 TMEM63A CHD3 EML3 ARHGAP45 RALGDS PRB2 TUBGCP6
PHF1 BHLHE40 CIC TSC22D3 SETD1B EP300 TSPYL2 FOXP3 TREM1 NR4A3 KLF13 SIK1 USP36 NBEAL2 NLRP1 MS4A4E ADCY7 PPP1R15B LYZ RP11-437B10.1 TNS1 GRK2 MLXIP RREB1 STX11
PNRC1 CCDC88B VPS37B RUNX1 NXF1 CYTH1 CLK1 ADAMTS1 AKNA TYK2 NOP53 PGGHG CORO7 IRF2BP2 HECA IQCN DENND1C CICP14 ARRDC2 CLASRP NFIL3 FAM193B ATXN1L ZSWIM8 C11orf21
AKAP13 ZAP70 KMT2B RIN3 CXCR4 AGER RAB44 YPEL5 SGSM2 ARID5A SFTPA1 TNRC18 CHD2 FUT4 AP000347.2 REXO1 IL10RA MAFK PHF12 GPCPD1 JMJD7-PLA2G4B TAGAP AHR TMC6 MAPK8IP3
YPEL2 BCL3 JOSD1 CCDC57 DENND4B KLF9 RNF44 TACC1 ATG2A EIF1 SOCS3 PPTC7 UBA7 SERTAD2 NFATC2IP PTPRE MYO9B CUL9 AKAP17A PRDM2 RASAL3 GOLGA8B NEDD9 WASH5P ECHDC2
BRD2 CD6 PACS1 PBXIP1 SIGIRR TRAPPC10 DNHD1 ETS2 HDAC7 DDX3Y PAX8 DOCK2 ACCS TEP1 STING1 ANAPC2 CRTC3 ARHGEF6 SMARCA2 SNRNP70 TPT1 CARMIL2 ACAP1 PCSK7 LTBP3
DUSP10 MED13L SFTPB TIPARP RP11-219A15.1 NLRC3 ANKRD13D CITED2 PKD1P5 HIPK1 ATP11A AHNAK TRIM56 LTK NCKAP1L TTC7A RASA3 SRCAP RAB11FIP1 LMNA RP1-229K20.5 AL034550.1 GAK IRAK3 ADGRE5
KCNQ1 SIDT2 IRF1 SYNGAP1 SYNE3 ELF1 PHB1P9 MAU2 AP2A2 CTB-133G6.1 RERE SKI MYO1G ELF4 MED15 IYD DEF6 ZMIZ1 PELI1 OGT DCAF8 IDUA TOB2 CEBPD RNF166
EVL ITGAL RNASE2 MAP3K1 RFX8 AHSA2P REL RHEX CBX4 DDX17 CRTC2 CRAMP1 PRR12 SLC8B1 AP5B1 LDLR SPATA13 KMT2D D2HGDH NCOR2 TAF1C SLC34A2 EMB ZNF592 CAT

Transcription factor: FOSB (FosB proto-oncogene, AP-1 transcription factor subunit)
